Organism: Homo sapiens
Source: Harmonizome dataset NURSA Protein-Protein Interactions
Set type: interacting protein
Association: protein-protein associations by co-occurrence of proteins in complexes recovered using IP-MS
Measurement: protein complex by immuno-precipitation followed by mass spectrometry

Genes (10):
SAMD9, DLST, HMBOX1, MTUS1, HECTD3, RAB38, MDH1B, TIGD4, CAVIN1, RAB5C

Gene set: WDHD1
WD repeat and HMG-box DNA binding protein 1. The protein encoded by this gene contains multiple N-terminal WD40 domains and a C-terminal high mobility group (HMG) box. WD40 domains are found in a variety of eukaryotic proteins and may function as adaptor/regulatory modules in signal transduction, pre-mRNA processing and cytoskeleton assembly. HMG boxes are found in many eukaryotic proteins involved in chromatin assembly, transcription and replication. Alternative splicing results in two transcript variants encoding different isoforms. [provided by RefSeq, Jul 2008] (NCBI Entrez Gene Database, 11169)
Link: http://www.ncbi.nlm.nih.gov/gene/11169
